Organism: Schizosaccharomyces pombe
Source: Gene Ontology annotations
Aspect: cellular component
Evidence codes: IBA biological aspect of ancestor; IC inferred by curator

Genes annotated directly (1):
- psc3 (mitotic cohesin complex non-SMC subunit Psc3): is active in, IC PMID:11069892

Genes annotated directly: is active in, IBA (4):
rad51, dmc1, rad50, meu13

Further genes annotated to more specific terms (12):
- rec7 (meiotic recombination protein Rec7)
- hus1 (checkpoint clamp complex protein Hus1)
- rec24 (meiotic recombination protein Rec24)
- mek1 (meiosis-specific serine/threonine protein kinase)
- rec27 (meiotic recombination protein Rec27)
- mug20 (protein mug20)
- rad1 (checkpoint clamp complex protein Rad1)
- rec25 (meiotic recombination protein Rec25)
- pmt3 (small ubiquitin-like modifier pmt3)
- hop1 (synaptonemal complex-associated protein hop1)
- rad9 (checkpoint clamp complex protein Rad9)
- rec10 (meiotic recombination protein Rec10)

GO term: condensed nuclear chromosome
A highly compacted molecule of DNA and associated proteins resulting in a cytologically distinct nuclear chromosome.
Identifier: GO:0000794
Parent terms: is a nuclear chromosome; is a condensed chromosome
Child terms with annotated genes: checkpoint clamp complex (3); synaptonemal structure (9)
